# ZFAND2B

Organism: Homo sapiens
Source: Enrichr library BioPlex 2017
Set type: proteins that physically interact with the named protein or belong to its complex
Resource: http://bioplex.hms.harvard.edu/

Genes (14):
H1-1, GLUL, PSMC5, ASB7, PSMC6, PSMC3, ZFYVE27, PAAF1, PSMD6, ATG9A, PSMC4, UBB, TMC7, RAD50
